# HOUA-I

Organism: Homo sapiens
Source: Enrichr library DepMap CRISPR GeneDependency CellLines 2023
Set type: genes whose CRISPR knockout reduces the fitness of a cancer cell line
Resource: https://depmap.org/

Genes (320):
AARD, ABHD17A, ACSL3, AKIRIN1, AMER3, ANKRD11, ARHGAP29, ARID2, ASH2L, ATP5MC2, ATP5ME, ATP5MG, ATP6V0E1, ATXN10, AURKAIP1, AVPR1A, BARD1, BBLN, BCAP31, BECN1, BET1, BOLA3, BRAP, BRCA2, BRD2,
BRD7, BRIP1, BRMS1, BTAF1, C1D, C9orf78, CA5A, CAB39, CACYBP, CAMLG, CCDC137, CCDC93, CCL7, CD151, CDCA3, CEND1, CENPP, CEP152, CEP85, CEPT1, CFDP1, CHCHD5, CHD8, CHTF8, CIT,
CNN2, CNOT2, COG4, COX11, COX6B1, COXFA4, CPAP, CR1L, CRYGD, CSNK2A1, CTRB2, CWC25, CXXC1, DCTN1, DDX1, DIAPH1, DIAPH3, DMKN, DNAJC2, DPH1, DPM2, DPPA5, DPY30, DRAP1, DROSHA,
DTX2, DUXA, EAF1, EEF1AKMT3, EFR3A, EGR2, EHMT1, ELOF1, EPC2, ERCC4, EXOC7, EXOC8, FAAP100, FAAP20, FAAP24, FAF2, FAM171A2, FAM50A, FANCA, FANCD2, FANCI, FANCL, FBLIM1, FBXW7, FIS1,
FLOT1, FOXO3B, FRG2C, FUS, GADD45GIP1, GATA3, GATAD2A, GFM1, GJA3, GLRX3, GMNN, GOLGA6D, GOLGA7, GZMH, H2AC8, H2BC3, H3-4, HAPLN2, HAPSTR1, HMGN1, HNF1B, HNRNPA1, HOXA3, HSPA14, HUS1,
IDH3A, IL17D, ILK, IMMT, INS, IST1, ITGA3, ITGB1, KAT2A, KAT7, KCTD10, KIAA1143, KIF18B, KLF5, KLHDC8A, KMT2D, KNTC1, KRABD5, KRAS, KRTAP17-1, KRTAP5-1, KRTAP5-3, LAMTOR4, LCN10, LENG8,
LRRC37A2, LSM12, MARCKSL1, MBTD1, MCTS1, MDM2, MDM4, MECOM, MED7, MIMS1, MOGS, MRE11, MRPL12, MRPL14, MRPL16, MRPL24, MRPL28, MRPL44, MRPL48, MRPL54, MRPS15, MRPS18C, MRPS2, MRPS25, MRPS27,
MRPS28, MRPS31, MRPS35, MRPS7, MT2A, MTA2, MTRF1L, MUS81, MXRA7, MYBL2, NASP, NCOR1, NDUFA13, NDUFB4, NFE2L3, NME2, NME6, NSRP1, NUP58, OR10C1, OR1E2, OR4C46, OR7G2, ORC3, ORMDL3,
OST4, PABIR1, PALB2, PARD3, PARD6B, PAX8, PDCD6, PDCL, PDS5A, PDZK1IP1, PEAR1, PF4, PHC1, PIGH, PNISR, PNKP, POLR1G, POT1, POTEH, PPP6R2, PRCC, PRDM10, PRKACG, PROCA1, PRPF39,
PSENEN, PSME1, PSTK, PTCD1, PXN, RAB6A, RAD51B, RANBP3, RASGRP2, RBSN, RCC1L, RER1, REV3L, RFC1, RFWD3, RNF168, RRAGC, RTTN, SAP130, SERF2, SET, SFTA2, SH3BGRL3, SH3PXD2A, SINHCAF,
SLC25A2, SLC25A25, SLC25A28, SLC25A33, SLC25A5, SLC2A1, SLC4A7, SLX4, SLX9, SNAP29, SNRNP48, SOX10, SPATA31A7, SPINT2, SPMAP1, SREK1, SRRM2, SSBP1, SSBP3, STAMBP, SUZ12, TACC3, TAF13, TAF1D, TEDC1,
TEFM, TFAP4, TGIF1, TMEM242, TMT1A, TNNT2, TOR2A, TPM2, TRMT6, TRNAU1AP, TUBB4B, TUFM, UBA5, UBAP2L, UBE2H, UBE2S, UBE2T, UFC1, UFL1, UFM1, UGT3A2, UQCR11, USE1, USF2, USP18,
UTP14A, VCL, VEZT, VPS16, VPS36, VPS37C, WAC, WRN, XRCC2, XRCC4, YME1L1, ZBTB34, ZC3H13, ZC3H3, ZFAT, ZFC3H1, ZNF593, ZNF91, ZNHIT1, ZRANB2
